# SIM1-related Prader-Willi-like syndrome

Organism: Homo sapiens
Source: Orphanet rare diseases and associated genes

A rare Prader-Willi-like syndrome characterized by severe obesity due to SIM1 mutation, in addition to some clinical features of Prader-Willi- syndrome including intellectual disability, developmental delay, behaviour problems and facial dysmorphism. Unlike Prader-Willi syndrome, short stature, hypotonia and hypogonadism may not be observed.

Associated genes (1):
- SIM1 (SIM bHLH transcription factor 1): disease-causing germline mutation(s) (loss of function), PMID:23778136

Identifier: ORPHA:398079
Parent terms: is a Prader-Willi-like syndrome
